Organism: Homo sapiens
Source: Gene Ontology annotations
Aspect: molecular function
Evidence codes: IBA biological aspect of ancestor; IDA direct assay; IEA electronic annotation; TAS traceable author statement

Genes annotated directly (3):
- GCGR: enables, IDA PMID:28514451; TAS PMID:8144028; IDA PMID:9287038; TAS; 2 more
- GLP2R: enables, IBA; IEA
- GLP1R: enables, IEA; IBA

GO term: glucagon receptor activity
Combining with glucagon and transmitting the signal across the membrane by activating an associated G-protein; promotes the exchange of GDP for GTP on the alpha subunit of a heterotrimeric G-protein complex.
Identifier: GO:0004967
Parent terms: is a G protein-coupled peptide receptor activity
